# NFYB

Organism: Homo sapiens
Source: Enrichr library Transcription Factor PPIs
Set type: proteins that physically interact with the named protein or belong to its complex

Genes (25):
- C1QBP (complement C1q binding protein)
- CEBPZ (CCAAT enhancer binding protein zeta)
- CNTN2 (contactin 2)
- CREBBP (CREB binding lysine acetyltransferase)
- DRAP1 (DR1 associated protein 1)
- ELF1 (E74 like ETS transcription factor 1)
- EP300 (EP300 lysine acetyltransferase)
- GRB2 (growth factor receptor bound protein 2)
- HDAC1 (histone deacetylase 1)
- HDAC4 (histone deacetylase 4)
- KAT2B (lysine acetyltransferase 2B)
- MAOB (monoamine oxidase B)
- MYC (MYC proto-oncogene, bHLH transcription factor)
- NFYA (nuclear transcription factor Y subunit alpha)
- NFYC (nuclear transcription factor Y subunit gamma)
- SMYD3 (SET and MYND domain containing 3)
- SP1 (Sp1 transcription factor)
- TAF11 (TATA-box binding protein associated factor 11)
- TAF12 (TATA-box binding protein associated factor 12)
- TAF6 (TATA-box binding protein associated factor 6)
- TBP (TATA-box binding protein)
- TP53 (tumor protein p53)
- TP73 (tumor protein p73)
- UBC (ubiquitin C)
- YBX1 (Y-box binding protein 1)
